# neurotransmitter transport (GO:0006836)

Organism: Danio rerio
Source: FishEnrichr library GO Biological Process 2018
Set type: genes annotated to a Gene Ontology biological process

Genes (9):
si:dkey-126h10, slc17a6a, slc17a6b, slc17a7a, slc17a7b, slc17a8, slc18a1, slc18a2, slc32a1
